# HIST1H2AI

Organism: Homo sapiens
Source: miEAA, NPInter mature

microRNAs (3):
hsa-miR-9-3p, hsa-miR-149-3p, hsa-miR-760
